Yap1 (yes-associated protein 1) (part 1 of 4)
Mus musculus, TFLink, small- and large-scale evidence

Targets (12277):
Fbxl18, Tmem234, Zswim3, Serinc5, Efnb2, Vps4b, Tmem203, Cbr3, Litaf, Ppp1r35, Zdhhc5, Ctsd, Abr, Cinp, Igsf9b, Mob3b, Ppwd1, Srbd1, Sra1, Cyp46a1, 4931422A03Rik, Osbpl5, Swsap1, Adh5, Ccl27a,
Lrmda, Slf1, Zbtb6, Grb10, Elapor1, Rpl35a, Elp3, Zfp825, Zfp93, Sptssb, Mrpl52, Luzp1, Plekhg2, Hnrnpa3, Esf1, Col5a1, Zc3hav1, Heatr6, Taf1, Rpl34, Nub1, Tsacc, Rnd1, Garin1a, Rras,
Hemk2, Fis1, Fam89b, Fam98a, Ccdc126, Ramp2, Nosip, Arhgef6, Gm10912, Fbxw10, Or8b12c, Klc3, Lurap1l, Cfap57, Zfp385c, Ilkap, Cdyl, Pef1, Zfp160, Dnajc14, Tapbpl, Rcl1, Fam91a1, H2ac20, Ints10,
Plod2, Tslp, Dnaaf4, Adarb1, Jam2, Ilrun, Sec14l2, Wdr90, Rab6b, Smim3, P3r3urf, Ampd3, Dhrs7b, Nploc4, Arfgap3, Slc23a2, Med27, Nlrp6, Echdc3, Abcc3, Polr1has, Mns1, Bcl2l2, Morf4l2, Hspb8,
Antxr2, Mroh1, Homer2, Ssx2ip, Ifi205, Rhobtb2, Ankle1, Gng7, Cdkn1b, Dclk2, Fastkd2, Pramel12, Or10ab5, Zfp30, Ctsr, Ciao3, Zfand5, Ccdc157, Cfl1, Gpd2, Mansc1, Rcc1, Kat7, Abcb8, Taf10,
Edrf1, Aga, Rrp36, Rpl23a, Sytl1, Osmr, Cox7b, Tcf3, Gm4861, Elf4, Mtrr, Spag7, Erc2, Adcy3, Usp31, Rapgef3, Abhd6, Phyhipl, Rassf3, Chn1, Coxfa4, Gm21992, Atp11a, Nlrp9a, Cnppd1,
Adamts2, Gnao1, Prl2c1, Cenpi, Tm4sf1, Ccdc33, Ankrd69, Esr2, Hectd3, Helz, Cavin1, Spdl1, Klhl9, Rex1bd, Ptges3l, Atg4c, Hook2, Drc3, Ggnbp2, H1f1, Lonp2, Chid1, Prkrip1, Fbxl20, Snip1,
Ddx50, Slc25a11, Got1, Hnrnpa2b1, Ak9, Dlgap5, Fbxo31, Kat14, Pomgnt1, Lrrc1, Dhps, Smarca4, F2r, Cep83, Elmo3, Purb, Zfp280d, Ell, Kctd2, Cep170b, Tmem266, Ccdc69, Pros1, Cfap97d2, Slit2,
Brox, Tnfsf18, Ncapg, Ice1, Mtcp1, Pou6f1, Setmar, Creg1, Zrsr2-ps1, Afap1, Exd2, Zfp710, Rab28, Tbca, Igkv5-43, Mon1a, Duox2, Dnaaf19, Psmg1, Skint8, Becn1, Yes1, Emc4, Wdr75, Acer3,
Kif18a, Eme2, Cyth1, St8sia3, H2ac23, Atpsckmt, Shoc2, Akap7, Rab4a, Glrx2, Ptpra, Hnrnpa1, Fhad1, Cep19, Ncor2, Efhc1, Ube2s, Mocs1, Ccdc15, Yars2, Gga3, Lipc, Timm13, Fam229b, Usp38,
Rnf150, Pgghg, Serac1, Ankrd52, Stx12, Jam3, Acsbg2, Tbc1d10a, Dusp6, Daglb, Pbrm1, Agpat1, Rnf7, Pdcl3, Pcif1, Grin3b, Zfp658, Itgb4, Mndal, Fem1b, Clcn1, Prkag2, Arf3, Cdc16, Cradd,
Znfx1, Klhdc4, Prr7, Mageb3, Snx27, Zfp637, Cyp2a12, Tspan31, Smim7, Zfp512, Rasef, Apex2, Pan2, Rfx5, Nbeal1, Plekhf2, Slc39a9, Lrrc8c, Nfx1, Reln, Mbnl2, Mical3, Gpatch4, Psma4, Stub1,
Psmc5, Tk1, Nfkb1, Cstf3, Tnfaip3, Cox5b, Snx15, Pex1, Commd2, Bltp1, Sema6c, Cand1, Tfpi, Coq3, Fv1, Pals2, Garem2, Rdh14, Arglu1, Trp53inp2, Gramd2b, Sprn, 2310009B15Rik, Aimp2, Zfp326,
Rft1, Bhmt2, Slc52a3, Ap2a1, Mybl2, Ero1b, Rc3h1, Pih1d2, Rmp64, Arhgap27, Drap1, Fbxl13, Zc3h7a, Nono, Zscan22, Capn10, Ube4a, Ark2n, Smdt1, Zfp26, Nfrkb, Ptgr3, Hcrtr1, Idua, Tfr2,
Exoc3, Mapk14, Camk2d, Rtf1, Ccdc162, Pglyrp3, Rheb, Syncrip, Fbxo43, Psrc1, Txnl4b, C2cd4c, Hif1an, Arrdc3, Pierce2, Spice1, Lancl1, Mttp, Wdr5, Rnf128, Tnfrsf9, Siah1a, Zfyve16, Lims1, Senp6,
Lpin1, Svep1, Atp6v1e1, Itgb1, Wdr11, Zfp821, Mettl5, Khdrbs3, Kctd9, Cthrc1, Traf3ip3, Pten, Serpinb9b, Pkia, Gm16253, Sectm1b, Clec2d, Psph, Atp6v1f, Shroom1, Itga3, Cox7c, Zdhhc13, Cntfr, Dcaf6,
Idh1, Gpt, Lpo, Ccdc63, Gstm4, Lrg1, Ppp2r2a, Aqr, Rtp4, Rreb1, Hspa14, Trappc2b, Abca4, Afm, Ebf2, Crat, Arl14ep, Cdon, Mrps16, Washc2, Atrx, Asb2, Ccdc136, Tagap, Rwdd4a,
Col12a1, Matk, Cbs, Camk2n2, Zfp719, Cr1l, Tnfaip8l2, Frem2, Klhl28, Slc25a5, Cadm4, Cdcp1, Ppic, Nlrx1, Zfp729a, Scd1, Zfyve28, Grem1, Erich1, Ccny, Igsf11, Dnajb2, Fcgr3, Repin1, Elmo2,
Psmb7, Bst2, Cflar, Inpp5a, Rmi1, Mob2, Zc3h14, Tigd2, Grb2, Prpf40a, Tnfaip8, Lrrc46, Pkd2l2, Slc22a5, Kmt2b, Galk1, Krtap4-24, Zfp280c, Nudt12, Sh2d1b1, Top1, Isy1, Pttg1ip, Dhx32, Tmem126a,
Gm14137, Nr0b2, Lurap1, Ptgds, Ercc5, Tox4, Eml4, Ica1, Vdac2, Polg, Enpp4, Pprc1, Ppara, Selenot, Oasl1, Zcchc14, Nfya, Hsf4, Plscr3, Hsd17b11, Stard13, Gimap4, Zbtb48, Apol6, Yipf3,
Cd72, Iqsec1, Lars1, Trim34a, Prx, M1ap, Hnrnpc, Tnfaip1, Vps37b, Epm2aip1, Pagr1a, Tomm22, Noa1, Tprg1, Sertad4, Pomp, Psma7, Opn3, Rplp2, Gmpr2, Cript, Smg5, Alg12, Mfap3, Actr2,
Clca4b, Rhod, Tm9sf2, Rap1b, Dusp3, Pdpr, Eif3f, Asah1, Fstl1, Syt14, Riox2, Dnajc15, Dhx36, Otud1, Nudt22, Faah, Rtl9, Hars1, Dipk1c, Slc25a21, Chst14, Ralgapa1, Plin3, Lamp2, Fadd,
Ift70b, Mtmr10, Onecut1, Vps16, Irs1, Hlf, Ypel2, Runx1t1, Atp5mg, Gemin5, Ifit1bl2, Rin2, Mars2, Psen1, Hdac11, Alkbh1, Rbbp6, B4gat1, Cs, Hapln4, Slc41a2, Fbxw7, Rnf214, Polr2k, Nuf2,
Ankrd45, Nkrf, Golt1b, Sypl2, Tssc4, Rhobtb3, Ngb, Macrod1, Hmgb4, Ndc80, Prelid3b, Rce1, Ttc13, Usp36, Psmd10, Slc17a2, Wrn, Vbp1, Rad51d, Epb41l1, Elovl1, Malt1, Catip, Cenpx, Pwwp4d,
Atp5mc2, Nusap1, Serpine2, Psmc6, Rpl7l1, Psme1, Exosc10, Odaph, Slc2a3, Fam3c, Cyp2f2, Gm28038, Slc25a40, Mob1b, Rock1, Nsmf, Bpgm, Trap1, Gabpa, Zkscan5, Pycr1, Abt1, Sh3gl1, Fkbp2, Acsf3,
Klhl7, Zscan2, Rtkn, Cdc23, Acadm, Fbxl7, Col4a2, Prdx5, Ap5m1, Sbf2, Elac2, Rabgap1, Yju2b, Grhl2, Asb15, Uqcrc1, Abi2, Tacc1, Mxd4, H1f2, Tssk1b, Ankk1, Dcph1, Zfp174, Tmem65,
Bnip1, H6pd, Endod1, Nkiras1, Bag6, Thoc1, Mogat2, Fam135a, Zfp64, Pdcd2l, Bst1, Selenos, Adora1, Msh6, Rgs9bp, Rragb, Glb1, Zmat1, Mkks, Pou2f2, Kri1, Ppp6r1, Scamp2, B3galnt1, Mdm2,
Xlr3b, Ing2, Tst, Tspo2, Pitpnm3, Tead2, Myoc, Fkbp5, Cldn12, Hipk3, Spout1, Ngrn, Ugt1a6a, Sacs, Slc25a4, Slc15a3, Khdrbs1, Agps, Fbh1, Tmem169, Snn, Zfp606, Odr4, Snrpg, Ndufaf3,
Tsen2, Xrcc6, Ndor1, Eif3m, Egln1, Ccdc66, Mtmr1, Ppil1, Tab3, Fbl, Rcc1l, Dock6, Tex264, Spring1, Strap, Nrdc, Appbp2, Zfp786, Pum1, Tsc22d3, Gtf3c4, Lgi1, Ccdc18, Ddx60, Zfp971,
Oacyl, Dlgap4, Mrpl48, Glrx, Poln, Nrp2, Serinc4, Zscan20, Rtf2, Rps12, Cebpa, Eef1b2, Fam241b, Atp5f1d, Otulin, Pdik1l, Rnd2, Supt7l, Ckb, Tmem135, Ikzf5, N4bp1, Rhbdf2, U2af2, BC016579,
Tulp4, Lst1, Cep55, Rnf44, Serpinb6b, Arb2a, Pkdcc, Vmp1, Crbn, Lcp1, Arhgap18, Fbxo4, Apoc2, Lypla1, Rdh13, 4921504E06Rik, Bnc2, Slc50a1, Tuba1c, Zhx2, Leprot, Ankrd10, Srp72, Ccdc71, Map3k6,
Pgs1, Supt5, Sumo1, 2200002D01Rik, Gadd45gip1, Vti1b, Tmem220, Tcof1, Gpr146, Zfp142, Fndc4, Tnnt3, Krt4, Fam50a, Metap1, Mettl9, Dvl1, Rnf17, Dctn3, Gm2663, Hras, Cyb5rl, Ptges2, Rfwd3, Smim26,
Slco5a1, Tceal8, Gnb2, Wdr45, Rpl18, Slc35a2, Ccdc125, Ugcg, Acd, Arl6ip5, Sin3b, Spp2, Spata2l, Gm6658, Gdi2, Kbtbd7, Hal, Ints7, Scly, Pla2g15, Yipf5, Klhl25, Stk3, Tprn, Ppfia4,
Defb22, Derpc, Ctbs, Eif3b, Amt, Zfp414, Ddx3x, Kcng1, Pik3c2a, Isoc1, Sele, Gxylt1, Elp6, Slc16a13, Atxn2, Ankrd9, Cpd, Kctd5, Tmem163, Poc1b, Scgb2b21, Ssh1, Med21, H2ac25, Ttc41,
Eif4e, Pcdhb15, Dhrs3, Hnrnpa0, Sass6, Bcas3, Prdm15, Inpp5f, Arid5b, Vps50, Slc30a6, Dhrs1, Septin9, Crocc, Commd10, Abl2, Ikbip, Nr5a2, Cct8, Snapin, Srcin1, Eps15, Srpk1, Eif4g3, Slc17a3,
Cuedc2, Mtnd4, Plekhm1, Trp53rka, Zfp446, Tmprss4, Rabif, Zfp593, Dcaf7, Cdh2, Ebna1bp2, Pear1, Kcnj12, Vps37d, Slc22a3, Adm, Vdac1, Magt1, Slc4a8, Hinfp, Pld1, Snrnp48, Trpv4, Arhgef12, Prss29,
Mrgpra6, Plrg1, Vps29, Riok3, Spock2, Rasl11a, Lrrc8a, Ubl4a, Epop, Kdm1b, Shank3, Zfp691, Ntn3, Zbtb8os, Slc25a30, Eps8l2, Neurl4, Hdac4, Dock7, Cyp1b1, Scnn1a, Gnptg, Htra3, Ctr9, Sgk1,
Slc9a6, Psg25, Arhgdib, Blm, Ostm1, Gm20517, Hps5, Ripk1, Trpc4, Hip1, Psat1, Ecsit, 2210016L21Rik, Or5p6, Gm11992, Nt5dc1, Mroh9, Cyp51, Gtf2ird2, Abca14, Aida, Antxr1, Isg15, Mafg, Zfp784,
Fam32a, Cdkn2d, Cops6, Lrrc9, Sec61g, Lztfl1, Brf2, Des, Surf1, Dennd6b, Bckdha, Zfp932, Zfp961, Mfhas1, Tmem179, Tor4a, Cotl1, Fstl3, Ttc5, Ccnt2, Klf10, Gtpbp1, Itih4, Nsdhl, Mettl25,
Btn2a2, Unc13a, Gdf5, Lrrcc1, Hivep3, Ern1, Zfp1004, Tbce, Plac8, Optn, Tent2, Plgrkt, Arid3a, Chuk, Tmem240, Zfp511, Gna13, Cdkl4, Nnmt, Cnot6l, Gas2l1, AA986860, Rtn4rl1, Chd9, Cdh5,
Idh3a, Zfp451, Aig1, Ppp3r1, Dennd2a, Eif1a, Cdk5rap3, Exosc7, Lats1, Ola1, Dhx34, Zfp653, Meaf6, Prkaa1, Zkscan3, Slain2, Ciz1, Recql5, Oxsr1, Arl5b, Hspa9, Ywhab, Gm9978, Farp1, Gskip,
Dtwd1, Raf1, Akap8l, Hebp2, Med25, Sema5a, Zfp551, Glt28d2, Marchf4, Lsm7, Cdh24, Pds5a, Sox17, Csrp2, Nr1i3, Fgd4, Rnf149, Tlcd4, Ccl7, Ptbp2, Brwd3, Rab1b, Atp5mk, Edn1, Vps35l,
E2f6, Rps6, H2-DMa, Tysnd1, Qars1, Fmn1, Polg2, 1500011B03Rik, Rsf1, Ripor1, Cfap97, Ighv6-7, Baalc, Il12b, Mib1, Coq6, Igsf10, Mul1, Dclre1b, Cracr2b, Lamb1, Ssbp3, Pelo, Zfp974, Gm38303,
Stard9, Sstr5, Nfatc2, Itpr1, Rps10, Morc3, Lrr1, Auh, Gm3604, Lpp, Aldh2, Bola3, Trim56, Arl16, Usp49, Tex22, Esyt3, C1qtnf6, Dus2, Slc60a2a, Depdc1a, Itga2b, Pdk4, Ptpn2, Cirbp,
Mrpl18, Zfp472, Galnt9, Gm21983, Tspan33, Slx1b, Htra2, Tomm40l, Dipk1b, Cul5, Pabpc4, Septin14, Igtp, Tmem44, Ulbp1, Nopchap1, Oga, Wdr26, Gps1, Sardh, E2f8, Iyd, Ska1, Atg7, Rwdd2a,
Csnk1g3, Yipf4, Cnot6, Nabp1, Rhoh, Ndufs2, Gdpd4, Mrpl33, Spata20, Otud7a, Lrp1, Sema4f, Egf, Rps21, Wnk4, Sgtb, Tspan12, Pgrmc2, Tpm1, Pex7, Timm23, Nufip2, Tesk1, Ssna1, Leo1,
Snx17, Kyat1, Plxnd1, Ficd, Zfyve26, Cfap210, Mafb, Stard8, Pop4, Crtc1, Cnot12, Pgm3, Flcn, Narf, Trib2, Arsj, Wbp11, 4930404H24Rik, Arl6ip1, Cisd3, Mast3, Ppp1r16a, Rad51c, Tsc22d2, Card6,
Snrpb, Clk4, Rab3a, Kdm4a, Alg5, Nop10, Fnbp1, Lcn2, Xtbd1, Casd1, 9130008F23Rik, Aanat, Tfeb, Usp2, Ruvbl2, Kbtbd13, Tlcd2, Kctd11, Gstcd, Itgb1bp1, Chmp2b, Tyw1, Psg27, Mtpap, Pim2,
Vwa7, Chac1, Ipo13, Sp100, Wnt5b, Mmab, Map1a, Agpat3, Stxbp3, Bmal2, Thap11, Iqch, Tpd52l1, Gm44503, Mea1, Ppp2r2c, Rhbdd3, Naa35, Mtus1, Tmem51, Ribc1, Acox2, Svip, Arhgap44, Scgb2b27,
Pygo2, Rad54b, Ltn1, Fam204a, Casp2, Yeats4, Nubpl, Dop1b, C2, Yy2, Plekhg1, Cemip2, Med13, Umad1, Sorcs2, Atg9b, Pdzd7, Hgh1, Rbm28, Bub1, Dynlt1, Tpgs2, Atp9b, Slc25a13, Bdp1,
Eeig1, Tbcel, Nipal3, H2-T13, Pla2g5, Otud5, Pdcd11, Ampd2, Tmem41b, Hax1, Card9, Vcp, Zcchc17, Cox6c, Akap8, Ttc36, Hsd3b7, Clip4, Mybpc1, Denr, Rpap1, Dnhd1, Anp32b, Ift38, Cimap1b,
Itpkc, Nbea, Ankmy2, Nans, Cyp2c54, Akt3, Thbd, Abhd12, Ttn, Txnl4a, Cenpl, Midn, Nrf1, Abcf1, Prodh, Ctc1, Bag3, Hira, Zwint, Kcnk2, Zc3h3, Pigx, Asap2, Acads, Desi1,
Elp2, Mmut, Itfg1, Klhl18, Prl2b1, Igbp1, Meiob, Btaf1, Pfkp, Ift88, Flt1, Lgals9, Acox3, Naxe, Ccz1, Cipc, Aldh1a3, Fam174a, Tmem14c, Gtf2h1, Mrpl41, Rpl23, Rab3ip, Btf3, AY074887,
Kif2a, Fmnl3, A730071L15Rik, Fzd10, Kif15, Cd274, Cox6b2, Cdh23, Alas1, Tcerg1, Ppm1j, Ipo7, 2510039O18Rik, Slc4a2, Apobec1, Arhgef37, Nos3, Sptlc2, Ncbp1, Srprb, Iba57, Zmym1, Fchsd2, Kank1, Gatb,
Srrm3, Acap3, Clock, S100a4, Zfp324, Ssrp1, Trappc5, Orc1, Appl2, Gm21985, Rnf41, Vma12, Smarcd3, Crispld2, Kdr, Gnaq, Scfd2, Ankrd26, Efcab3, Spata31e3, Gclm, Hsdl2, Dsp, Atxn10, Thoc3,
Ing1, Hmmr, Gorasp2, Prkra, Dnajc10, H2bc18, Nlgn2, Izumo1, Arhgap42, Zfp696, Nmi, Gna11, Api5, Shkbp1, Trdn, Mtnap1, Ptgis, Hcn2, Arel1, Ube2h, Wdr24, Ehhadh, Stil, Ccdc117, Ubr3,
Aamdc, Abcc10, Wdr83os, Tpp2, Med16, Coq5, Manf, Tor1b, Mpdz, Sulf2, Med1, Lama5, Krtap5-3, Pcnx4, Pigm, Scpep1, Srsf4, Spink1, Spdya, Atf7ip, Arf2, Mpzl2, Pheta1, Usp16, Bsdc1,
Entr1, Carm1, Pard6a, Hspa1b, Cul2, Hoxa3, Dtx1, Mtx3, Mylk3, Pgls, Asphd2, Syt1, Zswim6, Osbpl7, Myrip, Scn3a, Ptgr2, Tmem128, Pias3, Dad1, Grk6, Pet100, Osgin2, Prdx3, Copb2,
Irf2bpl, Dnah2, Nars1, Zfp516, Ttll5, Cracdl, Luc7l2, Fbxo48, Ddx54, Or52l1, Tra2b, Nectin2, Mnmip1, Mospd1, Pik3ca, Safb, Zdhhc18, Bend6, Rbm27, Wwp2, Ap1b1, Glis1, Taf1d, Mrps24, 1700001K19Rik,
Nfe2l2, Supt4a, Foxf1, Sqor, Kit, Pspc1, Ehf, Svop, H2bc27, Jmjd1c, Fcmr, 4933406P04Rik, Col13a1, Jup, Pim3, Lix1, Tmem82, Klc2, Bmf, Tnni3, 3110070M22Rik, Igsf8, Kif9, Scai, Usp39,
Naa60, Zfp273, Dnmt1, Nxt1, Urm1, Itgav, Ctdp1, Stk32a, Bach2, Zbtb33, Pkp4, Rida, Hipk1, Fbxl3, Atp5if1, Wsb1, Trub2, Adsl, Brca1, Gm20431, Mtmr11, Mettl1, Tafa3, Mto1, Rhbdd2,
Pate14, Alkbh8, Flrt2, Pdpk1, Bola1, Rpl22l1, Klhl36, Psg28, Cd2, Atp5mj, Psg18, Kdm5c, Pcdhgb5, Slc5a8, Ttpal, Bmpr2, Tbc1d22b, Matcap1, Prl6a1, Dnajc30, Acot8, Nt5dc3, Zfp296, Slc25a1, Tesk2,
Msl2, Psd4, Calm2, Slc22a28, Hdac5, Pitpna, Immp1l, Gpn3, Zfp595, 4933424G06Rik, Arrdc1, Brip1, Stk40, Rpn1, Slc46a3, Wwp1, Gas2l3, Abcg2, Glcci1, Bak1, Spred2, Ccnyl1, Aldh6a1, Arid5a, Pde12,
Umps, Mfsd11, Fcsk, Strada, Als2cl, Dnase2a, Pcdhgc3, Rbm7, Depdc1b, Lrpap1, Zfas1, Il6ra, Tmprss3, Slc38a12, Kmt2e, Slc35a3, Cnih3, Psip1, Rflna, Nme9, Scn2a, Pacrg, Nhlrc1, Ppp1r14c, Slc38a6,
Uba7, Zfp27, Brat1, Suz12, Casp12, Zfp35, Tsfm, Vldlr, Tiparp, Dyrk1a, Nup50, Hook3, Kiaa0895, Klhdc2, Mettl28, Dpf3, Ppp2r2d, Ski, Resf1, St6gal1, Med31, Zfp704, Eri3, Pdzd11, Mvb12b,
Eif1b, Adat3, Dgcr8, Rbpms, Hmgb1, Ddx18, Macf1, Prr13, Aggf1, Speg, Anapc13, Usp20, Otub2, Riox1, Dedd2, Ddx1, Commd9, Fyco1, Syvn1, Top3a, Marchf5, Dnajc21, Zdhhc4, Gle1, Vps13b,
Ca10, Ly6g6c, Paip2b, Csrnp2, Rrp1b, Phgdh, Clec4a1, Rcor2, Cenpu, Xkr6, Fxr1, Ankrd28, Napb, Mex3b, Prkcb, Coq7, Tmem219, Apbb1, Tlk2, Fam184a, Kif5b, Tia1, Hgs, R3hdm4, Obi1,
Oplah, Cdc25a, Erfe, Psmd14, Zfp646, Rnf183, Vps4a, Zfp51, Apeh, Ap3b1, Rexo1, Map3k3, Cenpt, Usp37, Itgb3bp, Ensa, Gm7008, Gm5784, Col1a1, Gm9776, Prdm11, Tmem100, Aebp1, Ly96, Proser1,
Mfge8, Fnip1, Eif3d, Bms1, Islr, Armh3, Prdx2, Clhc1, Gga2, Dnajc12, Lrrc49, E4f1, Jcad, Atp7a, Dync1li2, Fhl4, Tbkbp1, Dcun1d1, P2ry14, Mb21d2, Gadd45g, Cyp4f15, Csk, Gtpbp4, Relch,
Siah1b, Hoxb4, Zbtb7a, Sanbr, Mfap1a, Cdc123, Pja1, Plp2, Mcm3, Kpna4, Tbl1xr1, Gm12258, Osgepl1, Wipf3, Ap2a2, Mettl4, Slc39a10, Taok2, Grin2d, Psme4, Tmem120a, Klrd1, Aldh3b2, Mtx1, Insl5,
Nomo1, Clcn2, Atg101, Pcgf3, Fam76a, Nedd8, Tra2a, Gckr, Synpo, Irf1, Crebzf, Edf1, Mccc1, Cops7b, Kiz, Atp6v1d, Nrarp, Doc2g, Phf19, Foxj2, Syn3, Ascc2, Imp4, Fam24a, Asb1,
Hoxd10, Acadl, Bcorl1, Ogdh, Caskin2, Dcaf1, Lrrc66, Iigp1, Ppcdc, Serpina1c, Dazap2, Ramp1, Pogz, Hdac9, Cutc, Mad2l2, Ostf1, Irf2, Ddx21, Tuba4a, Suv39h1, Tpi1, Rflnb, Zfp428, Isg20,
Pik3r6, Tbc1d19, Pcnx1, Cks2, Reep4, Map4, Mrps14, Aff1, Zfp81, Ints5, Mtfmt, Cadps2, Slc38a4, Nfkbil1, Entpd5, Cnpy1, Mboat2, Isg20l2, Plppr4, Lyrm2, Atp13a2, Ankrd50, Ywhae, Phax, Sec24d,
Mastl, Gpatch8, Fam120a, Acot9, Zbtb35, Bpnt2, Ptchd4, Ubtd1, Dtd2, Uqcc2, Ldb3, Lrriq3, Ctif, Zbtb43, Msantd1, Hip1r, Ifi211, Med28, Dpagt1, Crp, Mtif2, Zfp46, Mrpl9, Dcst1, Cptp,
Ctnnb1, Gpd1l, Ido2, Dnajc7, Rnft2, Cd93, Steap2, Lzts2, Rbm39, Prkg2, Nemf, Lss, Apbb3, 3110018I06Rik, Mbtps1, Smn1, Stk33, Dst, Bltp3a, Tmem41a, Xpa, Ctbp2, Ak6, Lama2, Plekha6,
Rnf146, Sorbs1, Rbm12b1, Tyms, Spns1, Tceal9, Vma22, Alg3, Pak1ip1, Uvrag, Cox20, Mecr, BB014433, Tut4, Tgfa, 2310061I04Rik, Cggbp1, Akt1, Chd8, Cpm, Asb3, Cntd1, Pdgfra, Vmac, Tcte2,
Xab2, Cfap46, Entrep2, Bicdl2, Ap3m1, Unc13b, Utp3, Zfp114, Gsr, Rbm45, Itprip, Snupn, Il13ra1, Alpl, Myo5b, 2410002F23Rik, 1810024B03Rik, Mrps11, Ech1, Lama4, Zfp809, Nckap5l, Lyar, Bbs7, Lrrc52,
Dnah9, Anxa11, Ndufa10, Atraid, Crip3, Qng1, Trnp1, Msi2, Cd47, Ubxn4, C1qbp, Tkfc, Upf3b, Psma2, Phf20, Cit, Nnat, Mrpl58, Retsat, Prr12, Nudt13, Entrep1, Arhgef1, Syde2, Madcam1,
Slc26a11, Mark3, Stxbp4, Ckmt2, Gm20403, Ifi35, Dpp7, Nabp2, Anapc11, Slc25a25, Gbp7, Zfp408, Ets1, Ctu1, Trappc2, Trmu, Hyls1, Ift172, Slc10a7, Cmss1, Dcaf5, Sh3bp5l, Rpl31, Cavin2, Plekha1,
Kctd18, Itih3, Plin2, Mok, Mrps27, Rnf20, Scx, Mxra7, H2bc4, Garin5a, Nop14, Pla2g7, Rtn2, Znrf1, Nkap, Lcorl, Nuggc, Pcolce2, Ccdc61, Polr1f, Krcc1, Acbd4, Slc49a4, Adgrb1, Prkar2a,
Stk38l, Zdhhc6, Atp6v0a2, Emc3, Sik1, Mrps33, Wnk1, Slfn5, Zfp385a, Uchl3, Stk16, Slc7a5, Fam171b, Ankzf1, Cibar1, Chadl, Fimp1, Psmc3ip, Tecrl, Tbc1d9b, Clba1, Zeb1, Echdc2, Sdr16c6, Lamc2,
Ccar1, Wdr36, Ecm1, Phpt1, Cnot4, Nbdy, Slc30a5, Slc12a2, 6330409D20Rik, Cdk16, Tcf7l2, Lrrn2, Tnks2, Dhx29, Lsm2, Cxcl5, Ralbp1, Hdgf, Akap9, Spock1, Srsf7, Dym, Arsg, Anapc2, Chm,
Chtf8, Tmpo, Golt1a, Dtnb, Poc5, Omg, Sh2d7, Wdr89, Tpp1, Elovl5, Ammecr1l, Rogdi, Slc2a1, Timm50, Src, Ep400, Smcr8, Msh3, Dip2c, Retreg1, Pkn1, Mrtfb, Clta, Rcan2, Wiz,
Tbc1d14, Ugt1a5, Fgf20, Nfkbiz, Wwtr1, Ubap2, Ccdc85b, Eif3g, Myl12a, Dapk1, Zfp346, Tmem19, Sp140l2, Mapk9, Psmb1, Plekhm3, Nexn, Septin11, Ndfip2, Tsc1, Hdgfl3, 2010315B03Rik, Gch1, Cystm1, D130043K22Rik,
Ttf2, Kifc5b, Shld1, Zbtb40, Mcrip1, Eef2kmt, Spns2, Pitrm1, Nit1, Nherf1, Thbs1, Pin4, Rasa3, Pgam1, Wdr73, Zcchc2, Helz2, Nt5m, Zfp622, Mkrn3, Ehd2, Mrto4, Pum2, Rrad, Ccdc6,
Rdm1, Mettl16, Smg7, Ccnq, Phldb1, Mllt1, Unc5d, Eef1g, Chordc1, Cp, Cep112, Tbc1d25, Nqo2, Coro1b, Raly, Skp2, Edc4, Ermp1, Cebpg, Bub1b, Tm2d1, Wdr55, Rmdn1, Tmem168, Stx1a,
Ap3s2, Usp33, Npas4, Cab39l, Ccdc47, Nelfe, B3gnt3, Dtl, Fam149b, Acp5, Ccdc38, Ighmbp2, Phtf1, Slc25a19, Pcsk7, Pudp, Slc8a3, Styxl1, Usp42, Pofut4, Itpka, Dnajc28, Samd9l, Ccdc124, Abhd11,
Plekhm2, Aym1, N4bp2, Wdr5b, Ap2b1, Hic2, Capn1, Phb2, Cabyr, Cep63, Csrp1, Ubl5, Fubp3, Rcsd1, Cisd1, Irgm2, Rpl35, Pbx3, Ttc8, Ercc2, Lrwd1, Ecd, Pitpnc1, Mcm3ap, Gpsm2,
Zfp91, Snrpn, Def8, Crnn, Rgcc, Gm20708, Tollip, Hnrnpr, AI182371, Inca1, Fhod1, Tbc1d32, Lmo1, Kmo, Lamtor3, Gfap, Slc25a26, Tada1, Lfng, 1700003F12Rik, Prps1, Slfn3, Tmem243, Ccnl2, Cxxc4,
Casp8ap2, Sc5d, Sub1, Pafah1b3, Tomm70a, Ubxn8, Lrrc28, Sox18, Hat1, Mepce, Specc1l, Mrps15, Lcmt1, Acvr2a, Tmco4, Zfp777, Ccnk, Sh2d3c, Cse1l, Trim3, Dhx37, Trmt44, Duoxa1, Gabbr2, Ssh3,
Arap1, Nostrin, Yod1, 1700020L13Rik, Entrep3, Man1a2, Zcchc7, Slc16a6, Timm44, Zfp597, H2ac11, Mrpl47, Traj16, Lrrc73, Ssr3, Copg2, Reps1, Tmem39a, Aldh3a2, Prc1, Dctd, Slc19a3, Eif3a, Dmwd, Paox,
Smim10l2a, Cnga3, Cetn2, Adh7, Mrps5, Zfp566, Ints11, Nipa2, Urb2, Abi3, Mtmr12, Hsdl1, Sdr9c7, Slfn9, Amfr, Gtsf1, Aup1, Abhd14a, Ubr4, Zpr1, Isl2, Pcgf2, Lrrc34, Ctsz, Sirt4,
Nvl, Cdc25c, H2-DMb1, Prss37, Tmem63a, Tnk2, Sh2d4a, Mtif3, Slc33a1, Wdr53, Pygl, Acaca, Anxa6, Eci1, Lsp1, Zfyve1, Ttyh3, Tcp11, Zranb3, Zfyve21, Atf7ip2, Pitx3, Mfsd1, Ereg, Def6,
Eea1, Ap2s1, Srrd, Myo10, Cisd2, Fam169b, Stx3, Pknox2, Atf6b, Epn1, Arhgap17, Cecr2, A930004D18Rik, Stag3, Myom3, Vps18, Kif13a, Dux, Rev1, Gm10549, Relb, Pnrc2, Ift22, Eapp, Pagr1b,
Dxo, Mblac2, Ankrd34a, 2310022A10Rik, Mrpl24, Abca17, Anxa9, Ppip5k2, Clk2, Edem1, Podxl2, Ppfia3, Cenpw, Actc1, Zfr, Rangrf, Tmem143, Rap1a, Dlgap2, Zfp341, Tmem67, Sec13, Afg1l, Fabp7, Pacrgl,
Ddrgk1, Gabbr1, Arpc5, Ring1, Lmo4, Leng8, Wdr4, Atad2b, Ttc39a, Rps29, Gk, Fanci, Nr1h3, Nek9, Samd10, Bet1, Tedc1, Pax6, Nek6, Vrk1, Ldlr, Rabggta, Pi4ka, Rbbp5, Chrna2,
Ptprj, 4930544D05Rik, Nsun3, Tmem131, Plag1, Ltbr, Tmprss11e, D16Ertd472e, Caprin2, Atp5f1b, Cog6, Vat1, Rps9, Ublcp1, Erbin, Vamp2, Rab5c, Cnot7, Ttr, Dhodh, Kntc1, Fdx2, Ddr1, Bccip, Traf3,
Rpl37, Hpn, Kansl1l, Slc37a2, Khsrp, Cfap157, Pdrg1, Adrb1, Fbrsl1, Cacnb2, Ptk2b, D930048N14Rik, Pfdn4, Unc80, Lmnb1, Rtca, Esco1, Trabd2b, Bicd2, Eya1, Hmgcs1, Ext2, Tmeff2, Them4, Tada2a,
Usp6nl, Sft2d2, Cdan1, Fh1, Palb2, Adipor2, Cmip, Lpin3, Rtn4r, Rpia, Ttc3, Twnk, Zfhx3, Adam32, Trrap, Pthlh, Oaf, Mis12, Mib2, Fundc1, 2210418O10Rik, Amer3, Ror2, Zfp568, Cmtr1,
Sox8, Hook1, Mtf1, Dlx6, Tap2, Smyd3, Erbb3, Ubr2, Hoxa10, Lyrm4, Mrrf, Gnaz, Prrt2, Niban3, Mrpl10, Rbl2, Thoc2, Kmt2d, Tanc2, Diaph2, Commd7, Strip2, Mtnd2, Abtb1, Rgs12,
Uap1l1, Eva1c, Abcg5, Avl9, Hps1, Enkur, Cfap52, Inppl1, Katnal1, Lrrc72, Fam78a, Fndc7, Map6, Dhx9, Ccbe1, Adra1a, Tspan9, Ikbkb, Ppp2cb, Tgfbrap1, Tdp1, Kcnk6, Polm, Pam16, Ddit3,
Cdc6, Mef2b, Npr1, Tusc2, Chd4, Cyth3, Ndc1, Cpox, Spint2, Dok5, Uqcrq, N4bp3, Nsmce4a, Mrps17, Adamts15, Dld, Fdxr, Apoh, Kptn, Nceh1, Amz1, Zc3h4, Dnajc2, Diablo, Tbcb,
Armc10, Krt33a, Spdye4b, Sertad1, Myo1d, Map2k7, P2rx4, Atp7b, Skap2, Adam33, Gabre, Fzd4, Btbd8, Nagpa, Tlcd1, Hsf1, Taf1c, Nt5c2, Gm20518, Cdv3, Tgfb1i1, Sfmbt2, Pus10, Trim47, Fam216a,
Znhit2, Hyou1, Sympk, Lemd2, Trim12c, Slc22a21, Dync1h1, Insr, Ppl, Gadd45a, Ccnb2, Cspp1, Znrd2, Emc8, Slc4a10, Cdk2ap2, Mrpl45, Capsl, Ier2, Tmeff1, Rnf207, Pgam2, Dpy30, Mcf2l, Ykt6,
Xntrpc, Sh2b2, Bcs1l, Ptgs2, B2m, Ovol2, Polq, Ywhaq, Wdr41, Aipl1, Nrxn3, Tnk1, Or9i14, Ankrd39, Gstz1, Foxp1, Castor1, Smpd4, Krtap5-5, Mapk4, Zfp518a, Atg12, Csde1, Sumf2, Msn,
Retreg3, Exosc1, Mrpl38, Mrps18c, Serpinb9c, Snap23, Mrpl17, Klhl12, Zfp697, Babam2, Slc25a16, Elf2, Eef1e1, Cybc1, Atp6v0d1, Maea, Eid2, Pf4, Cc2d1b, Slpi, Mettl13, Myl3, Ptpn11, Ewsr1, Lyrm1,
Cdk5rap1, Rffl, Elavl1, Kiaa0100, Ambra1, Cdc42ep3, Sgip1, Klhdc1, Itpkb, Eml3, Capn2, Cpvl, Fam107b, Map2k5, Rab7, Nol4l, Gdpd5, Wnt11, Cnpy4, Tppp3, Dse, Ces1c, Ube2z, Sowahc, Eif4e2,
Mlst8, Map1b, Dusp8, Krtap2-22, Mfap1b, Pars2, Rnf225, Cdhr5, Arf1, Mad2l1, Snx19, Lrrc8e, Nfasc, Khk, Dtx3l, Pura, Hycc1, Slc35e3, Tmem184a, Nmral1, Ggcx, Nrsn1, Tmem131l, Taf7, Smc5,
Sae1, Lias, Oip5, Fbxl5, Msantd2, Orc2, Traj56, Tmbim4, Rrs1, Ccr1l1, Pnkp, Ndufs1, Ppp2r3c, Ercc1, Csnk2a1, Pfkfb2, Hmgxb4, Ralgps1, Cpne7, Trio, Myo6, Ube2d2a, Rapgef4, Plscr2, Fdxacb1,
Myg1, Shcbp1l, Klf11, Dcp1a, Prr14, Cltc, Atxn1l, Scaf1, Spata6l, Dot1l, Fut8, Prpf3, Coq4, Pigl, Stra6, Ddb2, Mmp10, Tm7sf2, Irf5, Ifngr1, Gm1123, Mrps6, Glg1, Rint1, Aaas,
Gm10941, Dmac1, Ppp2r5d, Rufy3, Scap, Slc2a4, Lctl, U2surp, Galnt4, Tsnaxip1, Usb1, Iqck, Fmr1, Scgb2b26, Gtf2f2, Dnajc8, Ndufaf2, Arhgap39, Impa1, Slc5a11, Taf1a, Nsmce1, Wdr31, Mapk10, Vps11,
Scp2, Crip2, Ndufv3, Thpo, Nfib, Nmbr, Snx3, Tubgcp3, Slc66a1, Sdf2, Champ1, Gem, Slc16a12, Imp3, Hint2, Abca6, Pdcd5, Idi1, Ddx6, Arhgef5, Pole4, Cetn3, Dpp8, Ralgds, S100a11,
Meak7, Tmtc3, Pcdh7, Eaf1, Klc4, Slc25a14, Tpra1, Mcts2, Trmt13, Cops9, Tekt2, Fzr1, Polr3c, Nme6, Atad3a, Map3k4, Mrfap1, Ndufc1, Tgtp2, Rasal1, Npm3, Tpd52l2, Rnf130, Lsm5, Hint3,
Eif4a2, Tars1, Mtnd1, Kirrel3, Pdzd2, Trim46, Tmem126b, Srrm2, Or4k38, Cfap53, Osr2, Cwc27, Mios, Elovl2, Gpr26, Pepd, Fchsd1, Nlk, Fnbp1l, Nab1, U2af1, Ube2i, Ppp1ca, Ppfibp2, Oit3,
Zfp7, Zfp119b, Cachd1, Nfe2l1, Selenoi, Eif4b, Ugp2, Far1, Hoxa9, Tmem198, Nherf2, Naa38, Sfxn2, Nol7, Sema3b, Exoc2, Cwf19l2, Sbds, Zfp281, Ehbp1, Tmem164, Fbxw9, Fig4, Faxc, Tufm,
Acot2, Tnfrsf11a, Pold1, Exoc1, Dbr1, Rcn3, Selplg, Ankrd13d, Map3k7cl, Usp28, Ints6l, Cd40, Pradc1, Lrrc8d, Gm28044, Ryk, Traf4, Mafa, Klhl32, Creb3, Polr1h, Glt1d1, Arhgap26, Uqcrfs1, Lyrm9,
Ccpg1, Arhgef7, Fam222b, Lactb2, Mis18bp1, Pid1, Emsy, B3gat3, Cnot2, Usp32, Tubb4b, Tnfrsf12a, Ssmem1, Rnf2, Patz1, Sbk1, Large1, Vsir, Ubxn1, Nudt1, Foxo4, Tigd3, Aasdh, Wdr83, Ang,
Rtn1, Nudt4, Lyzl6, Meis1, Casc3, Skic8, Ranbp9, Atf2, Rnf227, C8a, Ccdc192, Eif4ebp2, Chmp5, Cstdc6, Gtf2b, Rps5, Dvl3, Tmem132c, Limk2, Sumf1, Rps23rg1, Plce1, Ccnb1, Bbx, Atosb,
Tbpl1, Smu1, Gmeb2, Eefsec, Sdr42e1, Psmd2, Hacl2, Kcns3, Fibp, Uchl5, Rpl4, Dyrk2, Dynlrb1, Dgat1, Wscd1, Xcl1, Styx, Piezo2, Tgif2, Pwwp3a, Ranbp10, Hspa1a, Hcfc1, Socs2, Ppef2,
Dlg4, Hyal2, Hexa, Scyl2, Fuz, Gon4l, Odad4, Myo1a, Atp11c, Nfkbid, Chaf1b, Eef1akmt2, Trim2, Tex26, Prxl2b, Mmp12, Kcnt1, Zfp65, Gm11042, Haghl, Gusb, Plekhh2, Bag4, Gdnf, Dlx3,
Col22a1, Garin2, Mdga1, Atxn7l3, Cr2, Disp1, F2rl1, Kank2, Hmgcl, Mroh2a, Nr2c2, Grik4, Polr2j, Tlcd3b, Col4a5, Rgl2, Txndc5, Pfdn6, Tubb2b, Zmpste24, Dusp23, Ndufb6, Prom1, Fign, Pask,
Sdk2, Znhit1, Dcakd, Ezr, Morn1, Pi16, Commd1, Evl, Rela, Poll, Ip6k2, Ankrd23, Mxra8, Tln1, Zfp37, Bspry, Arsk, Cnnm4, Etaa1, Tnrc6c, Parm1, Hars2, Rasal2, Sar1b, Cyb561a3,
Srsf1, Pigf, Zkscan6, Ibtk, Gla, Adipor1, Glmp, Rpap3, Fam168b, Pias4, Rbmx2, Lmbr1l, Bicd1, Tbc1d12, Dnajc19, Mid1, Strip1, Tnip2, Hsph1, Bcap29, Aqp2, Tbc1d31, Cited4, Ppp3cb, Commd1b
